Organism: Drosophila melanogaster
Source: Alliance of Genome Resources disease annotations
Evidence codes: IEA electronic annotation

Associated genes (3):
- Acer (Angiotensin-converting enzyme-related): implicated via orthology, IEA based on ACE2 (Hsa)
- Ance-3 (Ance-3): implicated via orthology, IEA based on ACE2 (Hsa)
- vn (vein): implicated via orthology, IEA based on NRG1 (Hsa)

Disease: cerebral malaria
A malaria that involves neurologic damage resulting from blockage of the blood vessels, caused due to the infection of the red blood cells by Plasmodium species.
Identifier: DOID:14069
Synonyms: malarial encephalitis; Malaria Meningitis
Parent terms: is a malaria; is a Central Nervous System Protozoal Infections
